myofibrillar myopathy 6
Homo sapiens, Rat Genome Database disease ontology annotations

A myofibrillar myopathy that is characterized by onset in the first decade of progressive generalized and proximal muscle weakness, respiratory insufficiency, cardiomyopathy, and skeletal deformities related to muscle weakness and that has material basis in heterozygous mutation in the BAG3 gene on chromosome 10q26.

Identifier: DOID:0080097
Synonyms: BAG3-related myofibrillar myopathy; MFM6
Parent terms: is a autosomal dominant disease; is a myofibrillar myopathy
Evidence codes: IAGP association of genotype and phenotype

Genes annotated directly (1):
- BAG3 (BAG cochaperone 3): IAGP from ClinVar; IAGP from OMIM; IAGP from ClinVar PMID:17576681; 12 more
